Compounds and their targets, Probes & Drugs
Organism: Homo sapiens
Each line gives the genes, then the name.

DPP4 (covalent; biochemical pActivity 7.52) -> PD140142
DPP4 (covalent; biochemical pActivity 7.68) -> PD140194
DPP4 (covalent; biochemical pActivity 7.7) -> PD140169
DPP4 (covalent; biochemical pActivity 7.74); DPP8 (covalent; biochemical pActivity 6.28) -> PD134830
DPP4 (covalent; biochemical pActivity 7.8) -> PD135551
DPP4 (covalent; biochemical pActivity 7.82) -> PD140152
DPP4 (covalent; biochemical pActivity 7.92) -> PD140158
DPP4 (covalent; biochemical pActivity 7.96) -> PD140190
DPP4 (covalent; biochemical pActivity 8.0) -> PD140204
DPP4 (covalent; biochemical pActivity 8.05) -> PD140144
DPP4 (covalent; biochemical pActivity 8.05) -> PD140238
DPP4 (covalent; biochemical pActivity 8.08) -> PD140171
DPP4 (covalent; biochemical pActivity 8.14) -> PD140160
DPP4 (covalent; biochemical pActivity 8.17) -> PD140175
DPP4 (covalent; biochemical pActivity 8.34) -> PD140185
DPP4 (covalent; biochemical pActivity 8.36) -> PD140186
DPP4 (covalent; biochemical pActivity 8.46) -> PD140226
DPP4 (covalent; biochemical pActivity 8.57) -> PD140148
DPP4 (covalent; biochemical pActivity 8.6) -> PD140138
DPP4 (covalent; biochemical pActivity 8.71) -> PD140236
DPP4 (covalent; biochemical pActivity 8.8) -> PD140206
DPP4 (covalent; biochemical pActivity 9.1) -> PD140202
DPP4 (covalent; biochemical pActivity 9.14) -> PD140212
DPP4 (covalent; biochemical pActivity 9.18) -> PD140240
DPP4 (covalent; biochemical pActivity 9.19) -> PD140198
DPP4 (covalent; biochemical pActivity 9.29) -> PD140216
DPP4 (covalent; biochemical pActivity 9.29) -> PD140224
DPP4 (covalent; biochemical pActivity 9.3) -> PD140140
DPP4 (covalent; biochemical pActivity 9.33) -> PD140220
DPP4 (covalent; biochemical pActivity 9.38) -> PD140156
DPP4 (inhibitor) -> ABT-341
DPP4 (inhibitor) -> IODOFALAN
DPP4 (inhibitor) -> Diisopropylphosphono Group
DPP4 (inhibitor) -> (2s)-Pyrrolidin-2-Ylmethylamine
DPP4 (inhibitor) -> DENAGLIPTIN
DPP4 (inhibitor) -> Melogliptin
DPP4 (inhibitor, modulator; biochemical pActivity 8.42; drug target); FAP (cellular pActivity 5.28) -> Anagliptin
DPP4 (inhibitor; biochemical pActivity 4.4) -> (1-phenylcyclopentyl)methanamine
DPP4 (inhibitor; biochemical pActivity 4.52) -> PD005208
DPP4 (inhibitor; biochemical pActivity 6.6) -> compound 1 [Xiao et al. 2014]
